Set: Carbonyl Cyanide m-Chlorophenyl Hydrazone
Species: Homo sapiens
Database: Harmonizome dataset CTD Gene-Chemical Interactions
Link: http://ctdbase.org/detail.go?type=chem&acc=D002258
Set type: chemical
Association: gene-chemical associations by manual literature curation
Measurement: association by literature curation

Genes (9):
- NFKBIB (NFKB inhibitor beta)
- PARK7 (Parkinsonism associated deglycase)
- NFKB1 (nuclear factor kappa B subunit 1)
- PRKN (parkin RBR E3 ubiquitin protein ligase)
- LEP (leptin)
- REL (REL proto-oncogene, NF-kB subunit)
- AGT (angiotensinogen)
- PINK1 (PTEN induced kinase 1)
- CASP3 (caspase 3)
